# il1rl1

Organism: Homo sapiens
Source: Harmonizome dataset GeneRIF Biological Term Annotations
Set type: biological term
Association: gene-biological term associations from literature-supported statements describing functions of genes
Measurement: association by literature curation

interleukin 1 receptor-like 1. The protein encoded by this gene is a member of the interleukin 1 receptor family. Studies of the similar gene in mouse suggested that this receptor can be induced by proinflammatory stimuli, and may be involved in the function of helper T cells. This gene, interleukin 1 receptor, type I (IL1R1), interleukin 1 receptor, type II (IL1R2) and interleukin 1 receptor-like 2 (IL1RL2) form a cytokine receptor gene cluster in a region mapped to chromosome 2q12. Alternative splicing of this gene results in multiple transcript variants. [provided by RefSeq, Jul 2008] (NCBI Entrez Gene Database, 9173)

Genes (7):
- ST2 (suppression of tumorigenicity 2)
- IL1R1 (interleukin 1 receptor type 1)
- IL33 (interleukin 33)
- IL33R (interleukin 33 receptor)
- IL18RAP (interleukin 18 receptor accessory protein)
- IL18R1 (interleukin 18 receptor 1)
- TSLP (thymic stromal lymphopoietin)
